enamel mineralization
Xenopus tropicalis, Gene Ontology annotations

The process in which calcium salts, mainly carbonated hydroxyapatite, are deposited in tooth enamel.

Identifier: GO:0070166
Parent terms: is a tooth mineralization; part of amelogenesis
Aspect: biological process
Evidence codes: IBA biological aspect of ancestor

Genes annotated directly: involved in, IBA (5):
- amelx (amelogenin X-linked)
- fam20a (family with sequence similarity 20 member A)
- fam20a.2 (family with sequence similarity 20 member A gene 2)
- fam20c (family with sequence similarity 20 member C)
- LOC100494742 (extracellular serine/threonine protein kinase FAM20C)
